# single-strand selective uracil DNA N-glycosylase activity

Organism: Sus scrofa
Source: Gene Ontology annotations
Aspect: molecular function
Evidence codes: IBA biological aspect of ancestor; IEA electronic annotation

Catalysis of the cleavage of the N-C1' glycosidic bond between the damaged DNA base and the deoxyribose sugar, releasing a free base and leaving an apyrimidinic (AP) site. Enzymes with this activity recognize and remove uracil bases present in single-stranded DNA.

Genes annotated directly (1):
- SMUG1 (single-strand-selective monofunctional uracil-DNA glycosylase 1): enables, IEA; IBA

Identifier: GO:0017065
Synonyms: single-strand selective monofunctional uracil-DNA glycosylase activity
Parent terms: is a uracil DNA N-glycosylase activity
